Gene set: AU565
Species: Homo sapiens
Database: Harmonizome dataset COSMIC Cell Line Gene Mutation Profiles
Set type: cell line
Association: gene-cell line associations by mutation of gene in cell line
Measurement: gene mutation by data aggregation

Genes (690):
AAK1, AASS, ABCA12, ABCA13, ABCA6, ABCB5, ABCB7, ABCC11, ABCC6, ABCG5, ABHD16A, ACACA, ACAD9, ACE, ACTBL2, ADAMTS12, ADAMTSL2, ADAMTSL3, ADAR, ADCK2, ADCY1, ADCY7, ADGRG4, ADGRV1, AFF1,
AGL, AGR3, AHCTF1, AK9, AKAP3, AKAP6, AKAP9, AKR7A3, ALKBH8, ALOX15, ALOX5, ALPK3, ALS2, ANK3, ANKAR, ANO6, ANPEP, APPL2, AQP9, ARHGEF2, ARHGEF5, ARMC9, ASIC1, ASL, ASPN,
ATAD2, ATOSA, ATP10D, ATP6AP1L, ATP8B4, ATP9B, AURKA, AUTS2, B4GALNT2, BAG6, BAZ2A, BCAP29, BCR, BEND4, BIRC3, BLTP1, BMP1, BMP2K, BMPR2, BNC2, BPI, BPIFC, BRD8, BTBD8, BTN2A2,
BUB1B, C1GALT1C1, C1S, C8A, CA5B, CACNA1S, CADPS2, CALCOCO2, CAMSAP2, CAPN2, CAPNS1, CASP8AP2, CBLC, CC2D2A, CCAR1, CCDC15, CCDC158, CCNA1, CD109, CD151, CD22, CD63, CD72, CDC42BPA, CDH18,
CDH20, CDH22, CDH7, CDK11B, CDK13, CDKL5, CDON, CELA1, CELSR3, CEMIP2, CEP120, CEP78, CFAP70, CFB, CHD1, CHD5, CHEK2, CHRDL1, CHUK, CIT, CLASP1, CLCA2, CLDN12, CLEC10A, CLSTN2,
CNOT12, CNTN2, CNTN6, CNTRL, COA4, COBL, COL12A1, COL14A1, COL21A1, COL5A2, COPG1, COPZ1, CORIN, CPAMD8, CPED1, CPNE4, CREBZF, CRYBB1, CRYGD, CSAD, CSGALNACT2, CSHL1, CSMD3, CTBP2, CUBN,
CUL9, CUZD1, CXADR, CYBB, CYP11A1, CYP7B1, D2HGDH, DAAM2, DBF4, DDX12P, DDX21, DDX25, DDX51, DENND4A, DEPDC1, DET1, DGKD, DIO3, DLK2, DMD, DNAH11, DNAH2, DNAH3, DNAH9, DPY19L1,
DSCAM, DSE, DSEL, DTD1, DTNB, DUOX1, DYNC1LI1, DYRK4, E2F2, ECD, EEF2K, EFCAB11, EGFL8, EHMT2, EIF3B, ELMO2, ELOA2, EML4, ENAM, EPB41L5, EPHA2, EPHA7, ERBB3, ERCC6L, ESF1,
ESYT2, ETV1, ETV3, EXOC4, EYS, F10, FAM177A1, FARP2, FASN, FAT1, FBH1, FCRL1, FCRL2, FCRL5, FERMT2, FGF11, FGFR2, FGG, FHOD1, FLG, FLNC, FLVCR2, FNBP4, FNDC1, FOLH1,
FOXD4, FOXD4L1, FPGT, FREM2, FRG1BP, FRG2C, FRMPD1, FTL, FZD10, FZD6, GAB1, GAB2, GABRA4, GABRA6, GALNT11, GAN, GAS2L1, GCC2, GDF2, GLB1L2, GLI1, GNG5, GOLM2, GORAB, GP1BA,
GPR171, GPR39, GPR52, GPR65, GRHPR, GRIN2A, GRSF1, GSE1, H2AC6, H4C4, HARS1, HEATR6, HELZ2, HEPH, HERC2, HFM1, HINFP, HLA-DOA, HLA-DRB5, HLA-F, HMCN1, HMOX2, HNF4A, HNRNPA3, HOOK1,
HOXA6, HRNR, HS3ST3B1, HSH2D, HTR2C, HTT, IFITM1, IFNGR1, IFNLR1, IGSF22, IGSF9, IGSF9B, IKBKE, IKZF1, IL17RC, IL1RAP, INHBB, INSR, IRAG1, ITIH2, ITIH4, JADE3, JAK3, JAKMIP3, JMJD1C,
KANSL3, KCNA5, KCNH4, KCNQ5, KCNS2, KIAA0586, KIAA0930, KIR2DL4, KIT, KLF17, KLHL36, KLHL6, KLHL9, KMT2C, KNDC1, KRTAP21-1, KRTAP24-1, L3MBTL4, LAMC2, LAMP1, LARS2, LENG8, LENG9, LGR6, LILRB5,
LIMS2, LLGL1, LMCD1, LMF1, LMTK1, LRFN1, LRIG3, LRP2, LRPPRC, LRRC7, LUM, LUZP4, MAGI2, MAK16, MAP1B, MAP3K1, MAPRE2, MARK1, MARS1, MATCAP2, MB21D2, MCF2L, MED1, MED12, MELTF,
MEP1A, MEST, MGAT2, MIER1, MINDY2, MINK1, MKI67, MLLT10, MN1, MNX1, MSH5, MST1R, MTA3, MTDH, MTMR10, MTMR11, MTMR14, MTTP, MUC12, MUC17, MUC4, MUC5AC, MUC5B, MX1, MYBPC3,
MYH3, MYH4, MYH6, MYL5, MYO3A, MYO3B, MYO5A, NAP1L6P, NCAM2, NCKAP1, NCKAP5L, NCOA6, NDUFV1, NEBL, NEFM, NEMF, NES, NEUROG2, NIN, NKD2, NMI, NMS, NMT2, NMUR1, NOX3,
NPHP4, NPR1, NPY4R, NR5A2, NR6A1, NRG1, NRIP1, NRSN1, NSA2, NTM, NTNG2, NUAK1, NUP160, NUP210, NXPE2, OBSCN, OCA2, OLFML3, OR2A7, OR2C3, OR2D2, OR2L1P, OR2L8, OR4A15, OR52L1,
OR6K6, OR8J1, OR8K5, ORMDL3, OTOA, OTOGL, OXSR1, P2RX6, P2RY4, PACRG, PADI4, PAG1, PAGE5, PALS2, PANX3, PAPOLB, PARD3, PARD6B, PCDHA2, PCDHGB7, PCLO, PCSK7, PCYT1A, PDE5A, PDE6A,
PDS5A, PDZD2, PGAP1, PGBD2, PGM2L1, PHC2, PHF20, PHOSPHO2, PHRF1, PIP, PKHD1, PKLR, PLB1, PLCG1, PLCH1, PLEC, PLEKHA5, PLEKHH2, PLEKHO1, PLVAP, PLXNB2, PMFBP1, POLR1B, POLR2H, PPP1R12B,
PRCC, PREX1, PRKCQ, PRMT2, PROM1, PRRC1, PSD3, PSEN2, PSMA6, PSMD2, PSPC1, PTAR1, PTCRA, PTPN13, PTPN14, PTPRA, PTPRG, PTPRN, RAB34, RAB5A, RABEPK, RAP1GAP2, RAPGEF1, RAPGEFL1, RASA2,
RAVER2, RBM44, RELN, RGPD4, RIPK3, RNF5, ROBO1, RPL23A, RRM2B, RTF2, RTL9, SACK1B, SAMD3, SCAF1, SCN9A, SCRG1, SCTR, SEC14L6, SEC16A, SELENBP1, SEMA4A, SEMA5A, SEPTIN9, SERPINB8, SF3A3,
SH3TC2, SHPRH, SHQ1, SIRT1, SLC15A1, SLC15A3, SLC22A1, SLC22A14, SLC24A1, SLC25A33, SLC26A5, SLC28A3, SLC35A1, SLC4A9, SLC5A6, SLC67A2, SLC6A18, SLC6A4, SLC9A8, SLITRK4, SLMAP, SMAD4, SMARCA2, SMPD1, SMTN,
SMURF1, SOS1, SPATA17, SPATA31F1, SPHAR, SPRR1B, SPRY2, SPTA1, SPTB, SPTBN2, SRP54, SRPK1, SRSF3, ST18, STAC2, STAT5B, STIM1, STK17B, STK36, STRADA, STYK1, SULT6B1, SYDE2, SYNE1, SYNE2,
SYNJ1, SZT2, TAF4, TBC1D15, TCN2, TDRD12, TEAD2, TEKT3, TEKT5, TENM2, TERF1, TET2, TFCP2L1, TGFBI, THBS4, TIMM17A, TIPARP, TIPRL, TKTL2, TLR7, TMEFF2, TMEM106B, TMEM161A, TMEM9, TNIK,
TNRC6B, TNS2, TNS3, TOPORS, TOX4, TP53, TP53I11, TPRX1, TRAF2, TRAF3IP2, TRERF1, TRIM2, TRIM5, TRIM64B, TRIM67, TRPA1, TTC28, TTC32, TTC7B, TTN, TULP4, TUSC3, UBA7, UBAP1, UBASH3A,
UBB, UBE3A, UBN1, UBR5, UGDH, UGP2, UGT2B10, UGT2B7, UNC5B, UPK1B, UQCRC2, URGCP, USP30, USP34, UTP23, UVRAG, VDAC1, VIPAS39, VIPR2, VPS11, VPS13B, VPS28, VPS50, VPS8, VWA5A,
VWDE, WDPCP, WDR33, WDR36, WDR74, WIPI2, WNK1, XPO7, XPOT, XRN2, YWHAZ, ZBTB39, ZBTB46, ZC3H18, ZDHHC11, ZFHX4, ZMYND11, ZNF239, ZNF300, ZNF34, ZNF345, ZNF367, ZNF382, ZNF385D, ZNF441,
ZNF585B, ZNF623, ZNF646, ZNF687, ZNF711, ZNF792, ZNF8, ZNF83, ZNF850, ZNRF4, ZRSR2, ZSCAN12, ZSWIM3, ZSWIM6, ZWINT
